GOBP_MONOACYLGLYCEROL_BIOSYNTHETIC_PROCESS
Mus musculus, MSigDB 2026.2.Mm, GO biological process

monoacylglycerol biosynthetic process

Exact source: GO:0006640

Members (6):
- Dgat2 (diacylglycerol O-acyltransferase 2)
- Dgat2l6 (diacylglycerol O-acyltransferase 2-like 6)
- Mogat2 (monoacylglycerol O-acyltransferase 2)
- Dgat1 (diacylglycerol O-acyltransferase 1)
- Pla2g4a (phospholipase A2, group IVA (cytosolic, calcium-dependent))
- Awat2 (acyl-CoA wax alcohol acyltransferase 2)
